peptidyl-pyroglutamic acid biosynthetic process, using glutaminyl-peptide cyclotransferase (GO:0017186)
Mus musculus, miEAA, GO Annotations indirect mature

microRNAs (7):
mmu-miR-186-5p, mmu-miR-1971, mmu-miR-1981-5p, mmu-miR-208a-5p, mmu-miR-3097-3p, mmu-miR-362-5p, mmu-miR-717
